# conversion of methionyl-tRNA to N-formyl-methionyl-tRNA

Organism: Bos taurus
Source: Gene Ontology annotations
Aspect: biological process
Evidence codes: IBA biological aspect of ancestor; IDA direct assay; IEA electronic annotation

The modification process that results in the conversion of methionine charged on a tRNA(fMet) to N-formyl-methionine-tRNA(fMet).

Genes annotated directly (1):
- MTFMT (mitochondrial methionyl-tRNA formyltransferase): involved in, IDA PMID:9614118; IEA; IBA

Identifier: GO:0071951
Parent terms: is a charged-tRNA amino acid modification
